Compound: CHEMBL74983
Species: Homo sapiens
Database: DSigDB
Evidence: Therapeutic Target Database

Inhibitor (7):
- PRKCE (protein kinase C epsilon)
- PRKCZ (protein kinase C zeta)
- PRKCQ (protein kinase C theta)
- PRKCG (protein kinase C gamma)
- PRKCB (protein kinase C beta)
- PRKCA (protein kinase C alpha)
- PRKCD (protein kinase C delta)
